Compound: BIBF0846CL
Species: Homo sapiens
Database: Probes & Drugs

Targets (9):
- FECH (ferrochelatase): inhibitor; biochemical pActivity 7.21
- FLT3 (fms related receptor tyrosine kinase 3): inhibitor; biochemical pActivity 6.08
- MAP3K19 (mitogen-activated protein kinase kinase kinase 19): inhibitor
- MELK (maternal embryonic leucine zipper kinase): inhibitor; biochemical pActivity 5.85
- MERTK (MER proto-oncogene, tyrosine kinase): inhibitor; biochemical pActivity 6.0
- NUAK2 (NUAK family kinase 2): inhibitor
- PDGFRB (platelet derived growth factor receptor beta): inhibitor; biochemical pActivity 5.88
- RET (ret proto-oncogene): inhibitor; biochemical pActivity 7.34
- SIK2 (salt inducible kinase 2): inhibitor; biochemical pActivity 6.25
